Organism: Macaca mulatta
Source: Gene Ontology annotations
Aspect: cellular component
Evidence codes: IEA electronic annotation

Genes annotated directly (1):
- SYT5 (synaptotagmin 5): is active in, IEA

GO term: neuronal dense core vesicle membrane
The lipid bilayer surrounding a neuronal dense core vesicle.
Identifier: GO:0099012
Parent terms: is a dense core granule membrane; part of neuronal dense core vesicle
